AADACL3
Homo sapiens, miEAA, miRTarBase mature

microRNAs (11):
hsa-miR-185-5p, hsa-miR-186-3p, hsa-miR-3974, hsa-miR-4714-3p, hsa-miR-493-3p, hsa-miR-515-5p, hsa-miR-519e-5p, hsa-miR-629-3p, hsa-miR-6736-3p, hsa-miR-6847-3p, hsa-miR-7977
